Organism: Homo sapiens
Source: Enrichr library Rare Diseases GeneRIF Gene Lists
Set type: genes associated with a disease
Resource: https://www.ncbi.nlm.nih.gov/gene/about-generif

Genes (163):
FOLR1, SYNGAP1, COL6A2, HAX1, MT-TK, ATXN1, SCARB2, DOCK7, MT-TL1, TRPM2, CTNND2, UBD, CACNA1A, ZEB2, STUB1, CYP2C19, CLN6, NNAT, NADK2, STXBP1, AGL, CHD2, DVL2, MT-TW, PRKAB1,
EEF1A2, PRKAB2, KCNA2, KCNJ10, PPP1R3D, SCN9A, DCX, DDB2, GABRD, KCNA1, SMARCA2, CSTB, LMNB2, KCNC1, GABRA1, SOD1, TOR1A, ATP6V0C, ASAH1, PCDH19, KIF5A, CSMD3, ARF6, HSPB1, PER2,
GBA1, MEF2C, GLUD1, KCNQ2, CHRM3, EFHC1, PDE7B, POLG, CASR, PPP1R3C, TXN, CACNA1H, GJD2, SERPINE1, VRK2, CLN8, NEXMIF, PNPO, GBA2, PRKCD, ATXN2, CPLX1, SCN2A, PHYKPL, ATXN3,
MECP2, RORB, OPA1, CLOCK, MT-ATP6, ATXN8OS, GSTP1, KCNQ3, ME2, GSTA1, SERPINI1, TOP3B, CHRNA4, MVP, NEU1, SCN8A, MMP1, MRI1, PRICKLE1, CDKL5, COQ5, CNTN2, PYGB, NFU1, GSTM1,
HIPK2, GSTT1, NMBR, SLC6A1, SIK1, MT-ND6, SCN3A, TBP, BRD2, DCP1A, SLC2A1, GABRG2, OPTN, CTSB, EFHC2, NHLRC1, GOSR2, CARS2, TBC1D24, CTSS, ACMSD, KCNMB3, SCN1B, AR, ARX,
CSNK2B, ABAT, EPM2AIP1, CHRNA7, INPP4A, ATN1, F2, SCN1A, TAP1, PAQR8, GRM4, DNAJC5, DIRAS1, UBE3A, CTSF, TRIM32, PLA2G6, OS9, GABRB2, TP53, CPA6, L2HGDH, SLC6A4, CA8, CACNA1G,
ADRA2B, CACNB4, MT-CO2, TRMU, CILK1, SGCE, GPR37L1, KCTD7, GABRB3, SNCA, PRKCG, EPM2A, SNX27

Gene set: Myoclonus epilepsy
